Organism: Drosophila melanogaster
Source: Gene Ontology annotations (part 3 of 6)
Aspect: molecular function
Further genes annotated only to more specific terms: 1157
Evidence codes: IPI physical interaction; ISS sequence or structural similarity

Genes annotated directly, continued:
- Paip2: enables, IPI with pAbp PMID:14729960
- Dg: enables, IPI with Dys PMID:17215867; IPI with Dys PMID:17355978
- NSD: enables, IPI with BEAF-32 PMID:24916307
- Sxl: enables, IPI with Polr3E PMID:10521666; IPI with cos PMID:11526072; IPI with fu PMID:11526072; IPI with cos PMID:14597576; 5 more
- Act42A: enables, IPI with Act79B PMID:37061542; IPI with Act88F PMID:37061542
- Zyx: enables, IPI with wts PMID:21666802
- Cul3: enables, IPI with rdx PMID:16740475; IPI with klhl10 PMID:17880263; IPI with rdx PMID:17880263; IPI with CG9426 PMID:17880263
- orb2: enables, IPI with Tob PMID:24523662
- X11L: enables, IPI with Appl PMID:11912189; IPI with Appl PMID:15976083; IPI with Fas2 PMID:15976083
- Prp38: enables, IPI with Mfap1 PMID:14605208; IPI with Mfap1 PMID:18765666; IPI with Mfap1 PMID:38944040
- Smyd4-2: enables, IPI with ebi PMID:18714374
- ArfGAP3: enables, IPI with cindr PMID:21976699
- His3:CG33851: enables, IPI with asf1 PMID:10591219; IPI with UniProtKB:Q92831 PMID:16322561; IPI with UniProtKB:Q92831 PMID:16415179; IPI with Scm PMID:17932512; 3 more
- hh: enables, IPI with shf PMID:15691765; IPI with ihog PMID:16630821; IPI with ihog PMID:17077139; IPI with ihog PMID:20048000; 1 more
- CDK2AP1 (CDK2-associated protein 1): enables, IPI with Mi-2 (occurs in nucleus) PMID:14605208; IPI with Mi-2 (occurs in nucleus) PMID:20733004
- lgs: enables, IPI with arm PMID:11955446; IPI with pygo PMID:11955446; IPI with arm PMID:17113272; IPI with pygo PMID:24183574
- RhoGAP18B: enables, IPI with Pli PMID:14605208; IPI with Pli PMID:37061542
- Map205: enables, IPI with UniProtKB:Q4KMI8 PMID:23893132
- Acf: enables, IPI with Iswi PMID:12192034
- ICA69: enables, IPI with PICK1 PMID:14605208; IPI with PICK1 PMID:23630454
- Nmda1: enables, IPI with CG8736 PMID:37061542
- Rcd5: enables, IPI with nsl1 PMID:20620954; IPI with nsl1 PMID:24788516; IPI with dgt1 PMID:24788516
- phyl: enables, IPI with sina PMID:11032805; IPI with ebi PMID:11032805; IPI with sina PMID:12215542; IPI with ttk PMID:12215542; 5 more
- so (sine oculis): enables, IPI with Sobp PMID:16125693; IPI with ey PMID:17108002; IPI with fl(2)d PMID:24690230
- chico: enables, IPI with InR PMID:10455177; IPI with InR PMID:22068330
- ord: enables, IPI with Sce PMID:14669021
- Git: enables, IPI with RtGEF PMID:14605208; IPI with stnB PMID:24882013; IPI with RtGEF PMID:38944040
- CG7483: enables, IPI with btz PMID:14973490; IPI with ncm PMID:22961380
- His2A:CG33844: enables, IPI with cid PMID:17676993
- CG15084: enables, IPI with CG8004 PMID:37061542
- Rac2: enables, IPI with Pkn PMID:10323867; IPI with Rho1 PMID:10323867; IPI with Pak PMID:10847683; IPI with Pak PMID:14527437
- ftz: enables, IPI with ftz-f1 PMID:11157757; IPI with ftz-f1 PMID:11592991; IPI with Poxn PMID:30995488; IPI with Poxn PMID:37061542
- Ntmt: enables, IPI with Art8 PMID:14605208; IPI with Art8 PMID:38944040
- pirk: enables, IPI with imd PMID:18688280
- Ptp52F: enables, IPI with TER94 PMID:24550005
- hth (homothorax): enables, IPI with exd PMID:10215621; IPI with exd PMID:10704852; IPI with exd PMID:14605208; IPI with exd PMID:17981120; 7 more
- His4:CG33903: enables, IPI with asf1 PMID:10591219; IPI with UniProtKB:Q92831 PMID:16322561; IPI with UniProtKB:Q92831 PMID:16415179; IPI with UniProtKB:O94267 PMID:18579787
- aos: enables, IPI with spi (part of negative regulation of epidermal growth factor-activated receptor activity) PMID:15329724; IPI with spi PMID:18500331
- Polr1C: enables, IPI with Polr1D PMID:14605208
- Rga: enables, IPI with gw PMID:21981923; IPI with Gyf PMID:31114929; IPI with pum PMID:35850301; IPI with Pop2 PMID:35850301; 1 more
- sbr (small bristles): enables, IPI with PCID2 PMID:18086857; IPI with ZC3H3 PMID:19364924; IPI with Nxt1 PMID:31570835; IPI with nxf2 PMID:31570835
- Bx: enables, IPI with pnr PMID:18689881; IPI with chianti PMID:18689881
- CG32264 (uncharacterized protein): enables, IPI with homer PMID:37061542; IPI with homer PMID:38944040
- inaF-B: enables, IPI with trp PMID:17968007; IPI with inaD PMID:17968007; IPI with nan PMID:17968007
- CycE: enables, IPI with brm PMID:12093739; IPI with Snr1 PMID:12093739; IPI with Cdk1 PMID:15575970; IPI with Cdk1 PMID:16603075; 4 more
- Diap2: enables, IPI with Drice PMID:18166655; IPI with hid PMID:18166655; IPI with rpr PMID:18166655; IPI with grim PMID:18166655; 1 more
- vis: enables, IPI with Mad PMID:14645536; IPI with Smox PMID:14645536
- Pdhb (Pyruvate dehydrogenase E1 beta subunit): enables, IPI with Pdha PMID:14605208; IPI with Pdha PMID:38944040
- hig: enables, IPI with side-VI PMID:23827685
- wal: enables, IPI with Etfb PMID:14605208; IPI with Etfb PMID:37061542
- Dpit47: enables, IPI with PolA1 PMID:11493638
- veli (veli): enables, IPI with metro PMID:14605208; IPI with grnd PMID:14605208; IPI with grnd PMID:25874673; IPI with CASK PMID:37061542; 1 more
- Gel: enables, IPI with snz PMID:31422916
- Cep290: enables, IPI with DZIP1 PMID:33370260
- p53: enables, IPI with lwr PMID:15575970; IPI with Daxx PMID:17933869; IPI with CG4854 PMID:30995488; IPI with CG4854 PMID:38944040
- Iru: enables, IPI with CG7546 PMID:30503771
- His3:CG33860: enables, IPI with asf1 PMID:10591219; IPI with UniProtKB:Q92831 PMID:16322561; IPI with UniProtKB:Q92831 PMID:16415179; IPI with Scm PMID:17932512; 3 more
- His1:CG33828 (histone H1): enables, IPI with Su(var)205 PMID:23559249; IPI with Su(var)3-9 PMID:23559249
- side: enables, IPI with beat-Ia PMID:23827685; IPI with beat-IIa PMID:23827685; IPI with beat-IIb PMID:23827685
- par-6: enables, IPI with baz PMID:11146625; IPI with aPKC PMID:14605208; IPI with sdt PMID:15140881; IPI with aPKC PMID:18854163; 4 more
- Pfdn5: enables, IPI with CG15676 PMID:37061542; IPI with mgr PMID:37061542; IPI with mgr PMID:38944040
- IKKbeta: enables, IPI with cact PMID:10636911; IPI with key PMID:11018014; IPI with Rel PMID:19497884; IPI with key PMID:38944040
- CG12307: enables, IPI with hale PMID:37061542
- Cka: enables, IPI with bsk PMID:11865058; IPI with Jra PMID:11865058; IPI with kay PMID:11865058; IPI with hep PMID:11865058; 1 more
- side-III (sidestep III): enables, IPI with side-II PMID:23827685
- His2A:CG33862 (histone H2A): enables, IPI with cid PMID:17676993
- CG14823: enables, IPI with UniProtKB:A1A6S5 PMID:37061542
- Ggamma30A: enables, IPI with Gbeta76C PMID:15205461
- Mon1: enables, IPI with Rab5 PMID:37463208
- CG30020: enables, IPI with CG1024 PMID:30995488; IPI with CG1024 PMID:38944040
- tant: enables, IPI with Asx (occurs in polytene chromosome) PMID:11397012; IPI with wdb PMID:37061542; IPI with wdb PMID:38944040
- Uxt: enables, IPI with Pfdn2 PMID:14605208; IPI with Pfdn2 PMID:37061542; IPI with Pfdn2 PMID:38944040
- gig: enables, IPI with FB:FBgn0290397 PMID:11348592
- l(2)gl: enables, IPI with aPKC PMID:18854163; IPI with aPKC PMID:38944040
- cher: enables, IPI with Ten-m PMID:21857973; IPI with Ten-m PMID:25294943
- His2B:CG33874: enables, IPI with UniProtKB:O15265 PMID:20634802
- DAAM: enables, IPI with dsh PMID:26180192
- Gug: enables, IPI with ft PMID:12506006; IPI with ft PMID:25215488
- homer: enables, IPI with Prosap PMID:11784787; IPI with CG32264 PMID:37061542; IPI with CG32264 PMID:38944040
- eIF4EHP: enables, IPI with bcd PMID:15882623; IPI with brat PMID:17055983; IPI with Gyf PMID:31114929
- X11Lbeta: enables, IPI with rst PMID:16380111; IPI with inaD PMID:21703451
- dpr6: enables, IPI with DIP-epsilon PMID:23827685; IPI with DIP-beta PMID:23827685; IPI with dpr5 PMID:23827685; IPI with cDIP PMID:23827685; 2 more
- trx: enables, IPI with cyp33 PMID:11976948; IPI with ash2 (occurs in embryo) PMID:23197473; IPI with Nup98-96 PMID:25310983
- puf (puffyeye): enables, IPI with ago PMID:24173801; IPI with Myc PMID:24173801
- eIF3l: enables, IPI with eIF3k PMID:14605208; IPI with eIF3k PMID:38944040
- cactin: enables, IPI with cact PMID:10842059
- eIF3j: enables, IPI with pix PMID:17392269
- dgt6: enables, IPI with dgt4 PMID:14605208; IPI with dgt4 PMID:18443220; IPI with msd5 PMID:19369198; IPI with msd1 PMID:19369198; 5 more
- CG13204 (uncharacterized protein): enables, IPI with sina PMID:37061542
- CG14464: enables, IPI with egg PMID:14605208; IPI with egg PMID:38944040
- CG13124: enables, IPI with mxt PMID:14605208; IPI with CG44251 PMID:37061542
- Gk1: enables, IPI with CG1324 PMID:16603075; IPI with CG1324 PMID:37061542
- His1:CG31617: enables, IPI with Su(var)205 PMID:23559249; IPI with Su(var)3-9 PMID:23559249
- Galphai: enables, IPI with loco PMID:10079238; IPI with loco PMID:15937221; IPI with UniProtKB:Q9NH88 PMID:15937221; IPI with ric8a PMID:16228011; 2 more
- CG5160 (uncharacterized protein): enables, IPI with Trs33 PMID:14605208; IPI with Trs33 PMID:37061542
- CG1105: enables, IPI with atl PMID:38270169; IPI with atl PMID:38944040
- esc: enables, IPI with E(z) (occurs in ESC/E(Z) complex) PMID:10757791; IPI with E(z) (occurs in ESC/E(Z) complex) PMID:11114524; IPI with E(z) (occurs in ESC/E(Z) complex) PMID:11124122; IPI with Caf1-55 (occurs in ESC/E(Z) complex) PMID:11124122; 14 more
- wech: enables, IPI with AGO1 PMID:18528333
- MED24: enables, IPI with MED6 PMID:12021283
- Nak (Numb-associated kinase): enables, IPI with numb (part of positive regulation of Notch signaling pathway) PMID:9418906
- msl-1: enables, IPI with tamo PMID:12653959
- Blos2: enables, IPI with Snapin PMID:20015953
- CG1324: enables, IPI with Gk1 PMID:16603075; IPI with Gk1 PMID:37061542
- Mcm5: enables, IPI with Mcm2 (occurs in chromatin) PMID:11726693; IPI with Mcm3 (occurs in chromatin) PMID:11726693; IPI with Mcm2 (occurs in chromatin) PMID:21378962; IPI with Mcm3 (occurs in chromatin) PMID:21378962; 1 more
- His4:CG33889: enables, IPI with asf1 PMID:10591219; IPI with UniProtKB:Q92831 PMID:16322561; IPI with UniProtKB:Q92831 PMID:16415179; IPI with UniProtKB:O94267 PMID:18579787
- RPA3: enables, IPI with RPA2 PMID:14605208; IPI with RPA2 PMID:15575970; IPI with RPA2 PMID:38944040
- Chi: enables, IPI with Iswi PMID:16141224; IPI with tou PMID:16141224; IPI with Bx PMID:18689881
- Ras64B (Ras oncogene at 64B): enables, IPI with Rgl PMID:12529414
- Sce: enables, IPI with ord PMID:14669021
- kri: enables, IPI with l(2)k01209 PMID:38944040
- Rnmt: enables, IPI with CG13807 PMID:37061542; IPI with CG13807 PMID:38944040
- ana3: enables, IPI with Rcd4 PMID:32543652
- dor: enables, IPI with car PMID:10549280; IPI with car, car, Vps16A, Vps8 PMID:27253064; IPI with Rab5 PMID:27253064; IPI with Vps8 PMID:27253064
- norpA: enables, IPI with inaD PMID:21703451; IPI with inaD PMID:26853938; IPI with inaD PMID:9545241
- Bap170: enables, IPI with z PMID:10809665; IPI with e(y)3 PMID:18259215; IPI with e(y)3 PMID:19541607
- rpr: enables, IPI with Diap1 PMID:10675328; IPI with Diap1 PMID:11818065; IPI with Diap1 PMID:12021769; IPI with Diap1 PMID:12021771; 2 more
- ci: enables, IPI with cos (occurs in cytoplasm) PMID:11090136; IPI with cos (occurs in cytoplasm) PMID:11914126; IPI with Sxl PMID:14597576; IPI with Su(fu) PMID:14605208; 17 more
- P32: enables, IPI with CG12708 PMID:14605208; IPI with CG12708 PMID:37061542
- Cdc5: enables, IPI with BCAS2 PMID:14605208; IPI with BCAS2 PMID:38944040
- pita: enables, IPI with Cp190 (occurs in nucleus) PMID:24502977; IPI with Cp190 PMID:25342723; IPI with Cp190 (occurs in nucleus) PMID:34830280
- Pdfr: enables, IPI with Pdf PMID:16242407
- CG14879: enables, IPI with alc PMID:37061542
- Pldn: enables, IPI with Blos1 PMID:20015953
- Rab10: enables, IPI with strat PMID:37061542; IPI with strat PMID:38944040
- CG15262: enables, IPI with Rpn13 PMID:14605208
- Prx2: enables, IPI with MtnB PMID:19343719
- Prosalpha6T: enables, IPI with Prosalpha7 PMID:19079254; IPI with Prosalpha7 PMID:38944040
- eIF3d1: enables, IPI with pix PMID:17392269
- GstE8: enables, IPI with GstE7 PMID:37061542
- sigmar: enables, IPI with msn PMID:25836674
- osa: enables, IPI with brm PMID:10809665; IPI with brm PMID:18259215; IPI with brm PMID:38944040
- grnd (grindelwald): enables, IPI with veli PMID:14605208; IPI with egr PMID:25874673; IPI with veli PMID:25874673; IPI with Traf6 PMID:25874673
- CG7215: enables, IPI with CG7546 PMID:14605208; IPI with CG7546 PMID:38944040
- yellow-g: enables, IPI with CG8813 PMID:14605208; IPI with CG8813 PMID:37061542
- Vps16A (Vacuolar protein sorting 16A): enables, IPI with car, car, dor, Vps8 PMID:27253064
- PlexB: enables, IPI with UniProtKB:O96681 PMID:16672342; IPI with Sema2a PMID:16672342
- Rrp1: enables, IPI with PolZ1 PMID:16507570; IPI with PolZ2 PMID:16507570
- Su(var)205: enables, IPI with Mcm10 PMID:12808023; IPI with cav PMID:12826664; IPI with Su(var)3-9 PMID:14605208; IPI with HP4 PMID:14605208; 15 more
- Usp8: enables, IPI with smo PMID:22253573; IPI with smo PMID:22253574
- glo: enables, IPI with Hrb27C PMID:19013444; IPI with hfp PMID:19013444
- Scr: enables, IPI with exd PMID:17981120; IPI with exd PMID:22745600
- Nadk1b (NAD kinase 1b): enables, IPI with Nadk1a PMID:14605208; IPI with Nadk1a PMID:37061542; IPI with Nadk1a PMID:38944040
- His4:CG33909: enables, IPI with asf1 PMID:10591219; IPI with UniProtKB:Q92831 PMID:16322561; IPI with UniProtKB:Q92831 PMID:16415179; IPI with UniProtKB:O94267 PMID:18579787
- tsu: enables, IPI with mago PMID:11691839; IPI with Pym PMID:12483225; IPI with mago PMID:12704080; IPI with mago PMID:12730685; 4 more
- CG31612 (uncharacterized protein): enables, IPI with UniProtKB:Q95SE0 PMID:30995488
- rec: enables, IPI with mei-217 PMID:23224558
- nwk: enables, IPI with WASp PMID:14980202; IPI with Snx16 PMID:21464232
- CG13501: enables, IPI with CASK PMID:37061542
- Aplip1: enables, IPI with Appl PMID:11912189; IPI with hep PMID:11912189
- CaMKII: enables, IPI with CASK PMID:14687552
- Jra: enables, IPI with Cka PMID:11865058; IPI with kay PMID:14605208; IPI with chm PMID:16391236; IPI with Atf3 PMID:20023169; 4 more
- Sgf11: enables, IPI with not PMID:18188155; IPI with e(y)2 PMID:38944040
- SmD2: enables, IPI with SmF PMID:14605208; IPI with SmF PMID:38944040
- spn-A: enables, IPI with Brca2 PMID:17822964
- gro: enables, IPI with UniProtKB:Q62233 PMID:12050133; IPI with elB PMID:12117809; IPI with E(spl)m5-HLH PMID:14605208; IPI with E(spl)m8-HLH PMID:14605208; 20 more
- CG1024 (uncharacterized protein): enables, IPI with CG30020 PMID:30995488; IPI with CG30020 PMID:38944040
- pll: enables, IPI with tub PMID:10330490; IPI with Pli PMID:10330490; IPI with tub (part of Toll signaling pathway) PMID:10512628; IPI with tub PMID:10512628; 4 more
- His4:CG33895: enables, IPI with asf1 PMID:10591219; IPI with UniProtKB:Q92831 PMID:16322561; IPI with UniProtKB:Q92831 PMID:16415179; IPI with UniProtKB:O94267 PMID:18579787
- Vps16B: enables, IPI with Vps33B PMID:21282466
- BEAF-32: enables, IPI with dwg PMID:12629048; IPI with UniProtKB:Q9U9D0 PMID:12629048; IPI with NSD PMID:24916307; IPI with Sry-delta PMID:30995488; 3 more
- PolE1: enables, IPI with PCNA2 PMID:17087725
- Brf: enables, IPI with Maf1 PMID:22367393
- His4:CG33877: enables, IPI with asf1 PMID:10591219; IPI with UniProtKB:Q92831 PMID:16322561; IPI with UniProtKB:Q92831 PMID:16415179; IPI with UniProtKB:O94267 PMID:18579787
- Cmtr1: enables, IPI with r2d2 PMID:32504809
- dgo: enables, IPI with dsh PMID:15937478
- Gp93: enables, IPI with Pvr, Cpr, Jheh1, Jheh2 PMID:30917324
- CG15124: enables, IPI with CG14818 PMID:14605208; IPI with dgrn PMID:14605208; IPI with Blos4 PMID:14605208; IPI with CG14818 PMID:37061542; 2 more
- lin: enables, IPI with drm PMID:12117814
- CycG: enables, IPI with wdb PMID:14605208; IPI with wdb PMID:15575970
- atl (atlastin): enables, IPI with spas PMID:19341724; IPI with CG1105 PMID:38270169; IPI with CG1105 PMID:38944040
- elgi: enables, IPI with dachs PMID:30699121
- cuff: enables, IPI with del (occurs in nucleus) PMID:14605208; IPI with del (occurs in nucleus) PMID:24906153
- ERR: enables, IPI with Rpt6 PMID:14605208; IPI with Rpt6 PMID:37061542
- Cen: enables, IPI with cnn PMID:19427213
- His2B:CG33896: enables, IPI with UniProtKB:O15265 PMID:20634802
- ck: enables, IPI with Cam PMID:19255446; IPI with Cam PMID:19423668; IPI with Cad99C PMID:25236597; IPI with Sans PMID:27331610
- Mcm2: enables, IPI with Mcm6 (occurs in chromatin) PMID:11726693; IPI with Mcm5 (occurs in chromatin) PMID:11726693; IPI with Mcm10 PMID:12808023; IPI with Mcm6 (occurs in chromatin) PMID:16798881; 3 more
- Ntf-2 (Nuclear transport factor-2): enables, IPI with Ntf-2r PMID:37061542
- CG11920: enables, IPI with CG13097 PMID:14605208
- jvl: enables, IPI with spn-F PMID:14605208; IPI with spn-F PMID:24019068; IPI with spn-F PMID:38944040
- Pka-R1: enables, IPI with Rsph3 PMID:37061542
- CoRest: enables, IPI with ttk PMID:15306652; IPI with Su(var)3-3 PMID:15306652; IPI with chn PMID:16763555
- rod (rough deal): enables, IPI with Zw10, Zwilch PMID:12686595
- hid: enables, IPI with Diap1 PMID:10481910; IPI with Diap1 PMID:10675328; IPI with Diap1 PMID:12021769; IPI with Diap1 PMID:12021771; 2 more
- CG1239: enables, IPI with CG7544 PMID:37061542; IPI with CG7544 PMID:38944040
- Gint3: enables, IPI with TER94 PMID:25369031
- mei-P22: enables, IPI with 14-3-3zeta PMID:14605208
- GstD1 (Glutathione S transferase D1): enables, IPI with GstD8 PMID:38944040; IPI with GstD7 PMID:38944040; IPI with GstD10 PMID:38944040
- RfC3: enables, IPI with RfC4 PMID:14605208; IPI with RfC4 PMID:38944040
- Clc: enables, IPI with CG11882 PMID:14605208; IPI with CG11882 PMID:37061542; IPI with CG11882 PMID:38944040
- wds: enables, IPI with nsl1 PMID:24788516; IPI with dgt1 PMID:24788516; IPI with Nup98-96 PMID:25310983
- scny: enables, IPI with atms PMID:19039105
- CG17564: enables, IPI with CG11656 PMID:14605208
- polo: enables, IPI with mtrm PMID:18052611; IPI with gwl PMID:23857770
- sim: enables, IPI with tgo PMID:30995488; IPI with tgo PMID:38944040
- CG14232: enables, IPI with CG9356 PMID:14605208; IPI with CG9356 PMID:38944040
- Crk: enables, IPI with mbc PMID:17030600
- Vhl: enables, IPI with UniProtKB:Q15369 PMID:10851083; IPI with Trc8 PMID:12032852
- p130CAS: enables, IPI with Pax PMID:14605208; IPI with CG9098 PMID:14605208; IPI with CG9098 PMID:38944040
- bgm: enables, IPI with snz PMID:31422916
- PolD2: enables, IPI with PolD1, PolD3 PMID:31100062; IPI with PolD3 PMID:37061542; IPI with PolD3 PMID:38944040
- Arl1: enables, IPI with Sec71 PMID:22291037
- CG9368 (uncharacterized protein): enables, IPI with Pka-R2 PMID:37061542
- Hsp26: enables, IPI with Hsp23 PMID:38944040
- Rab6: enables, IPI with BicD PMID:17329360; IPI with GCC88, Golgin97 PMID:19001129; IPI with Rich PMID:21835342; IPI with CG8578 PMID:25453831; 3 more
- Prosbeta7: enables, IPI with Prosalpha2 PMID:19079254; IPI with Prosbeta5 PMID:19079254; IPI with Prosalpha2 PMID:38944040; IPI with Prosbeta5 PMID:38944040
- Traf6: enables, IPI with wgn PMID:12176339; IPI with grnd PMID:25874673
- dom: enables, IPI with E2f1 PMID:17517653
- crb: enables, IPI with aPKC PMID:15302858; IPI with ex PMID:20498073; IPI with apn PMID:30645584
- Kdm5 (Lysine demethylase 5): enables, IPI with Myc PMID:17311883; IPI with ash2 PMID:17311883
- His1:CG33810: enables, IPI with Su(var)205 PMID:23559249; IPI with Su(var)3-9 PMID:23559249
- Taf8: enables, IPI with Taf10b PMID:11134347
- Tsp3A: enables, IPI with kuz PMID:23091066
- dachs: enables, IPI with Zyx PMID:24393048; IPI with Dlish PMID:27692068; IPI with elgi PMID:30699121
- CG5662: enables, IPI with CG9393 PMID:14605208; IPI with CG9393 PMID:19079254
- Dlc90F (Dynein light chain 90F): enables, IPI with Hsp67Bc PMID:14605208; IPI with CG5359 PMID:14605208; IPI with msb1l PMID:14605208; IPI with CG5359 PMID:37061542; 1 more
- pont: enables, IPI with rept PMID:14605208; IPI with rept PMID:16087886; IPI with Myc PMID:16087886; IPI with rept PMID:16618800; 1 more
- His4:CG33881: enables, IPI with asf1 PMID:10591219; IPI with UniProtKB:Q92831 PMID:16322561; IPI with UniProtKB:Q92831 PMID:16415179; IPI with UniProtKB:O94267 PMID:18579787
- nan: enables, IPI with inaF-B PMID:17968007
- CG4730: enables, IPI with Cp190 PMID:34830280
- Dlip1: enables, IPI with CG18011 PMID:14605208; IPI with CG18011 PMID:38944040
- CG12096 (uncharacterized protein): enables, IPI with PI31 PMID:23622245
- sturkopf: enables, IPI with Pvr, Cpr, Jheh1, Jheh2 PMID:30917324
- HP4: enables, IPI with Su(var)205 PMID:14605208; IPI with HP6 PMID:14605208; IPI with Su(var)205 PMID:18162556; IPI with HP6 PMID:37061542
- Sym: enables, IPI with Lsm11 PMID:19450530; IPI with Cpsf100 PMID:19450530; IPI with Slbp PMID:19450530; IPI with Cpsf73 PMID:19450530
- unk: enables, IPI with heca PMID:14605208; IPI with heca PMID:22068330; IPI with heca PMID:38944040
- mTor: enables, IPI with Lst8 PMID:22493059
- Tao: enables, IPI with Schip1 PMID:26954546
- CG4286 (uncharacterized protein): enables, IPI with CG12470 PMID:14605208; IPI with CG12470 PMID:37061542
- Srpk79D: enables, IPI with brp PMID:30745339
- Sk2: enables, IPI with CG33523 PMID:38944040
- wac: enables, IPI with dgt2 PMID:19289792; IPI with dgt6 PMID:19369198; IPI with dgt2 PMID:19369198; IPI with dgt2 PMID:37061542; 2 more
- SNCF: enables, IPI with SoxN PMID:14597169
- htl: enables, IPI with UniProtKB:O96757 PMID:12767830; IPI with stumps PMID:15082772; IPI with stumps PMID:20154139
- ex: enables, IPI with Mer PMID:10683183; IPI with kibra PMID:20159598; IPI with crb PMID:20498073
- Snapin: enables, IPI with Dysb PMID:20015953
- E2f2: enables, IPI with Rbf PMID:11511545; IPI with mip130 (occurs in transcription repressor complex) PMID:15479636; IPI with mip130 (occurs in transcription repressor complex) PMID:15545624
- Skp2: enables, IPI with Cks85A PMID:14605208; IPI with Cks85A PMID:15575970
- CG14818: enables, IPI with CG15124 PMID:14605208; IPI with CG15468 PMID:14605208; IPI with CG15124 PMID:37061542; IPI with CG15468 PMID:37061542; 1 more
- Prosbeta5: enables, IPI with Prosalpha6 PMID:19079254; IPI with Prosalpha4 PMID:19079254; IPI with Prosbeta7 PMID:19079254; IPI with Prosbeta3 PMID:19079254; 7 more
- CG9588: enables, IPI with PI31 PMID:23622245
- CG17839: enables, IPI with side-VII PMID:23827685
- Maf1: enables, IPI with Brf PMID:22367393
- Rpt5: enables, IPI with UniProtKB:C1C3F8 PMID:37061542
- Eaf: enables, IPI with Su(Tpl) PMID:18562276
- lva: enables, IPI with CLIP-190 PMID:11076973
- scb: enables, IPI with Itgbn PMID:23426364
- AspRS: enables, IPI with AIMP2 PMID:14605208; IPI with AIMP2 PMID:19079254; IPI with AIMP2 PMID:38944040
- Not1: enables, IPI with gw PMID:21981923; IPI with Pop2 PMID:22977175; IPI with Gyf PMID:31114929; IPI with pum PMID:35850301; 1 more
- drm: enables, IPI with lin PMID:12117814
- ALiX: enables, IPI with UniProtKB:Q9NHP2 PMID:16698022
- CG10918: enables, IPI with CG10209 PMID:14605208
- dco: enables, IPI with per PMID:17452449; IPI with per PMID:17893330; IPI with Bdbt PMID:24210908; IPI with Bdbt PMID:36994075
- shf: enables, IPI with hh PMID:15691765
- Vti1b: enables, IPI with Syx8 PMID:38944040
- aly: enables, IPI with tomb PMID:17360778
- Ankrd49 (Ankrd49): enables, IPI with Bdbt PMID:32750048
- His1:CG33819: enables, IPI with Su(var)205 PMID:23559249; IPI with Su(var)3-9 PMID:23559249
- Pak: enables, IPI with Rac1 PMID:10847683; IPI with Rac2 PMID:10847683; IPI with UniProtKB:O44924 PMID:14527437; IPI with Rac1 PMID:14527437; 1 more
- cDIP: enables, IPI with dpr12 PMID:23827685; IPI with dpr13 PMID:23827685; IPI with DIP-epsilon PMID:23827685; IPI with dpr7 PMID:23827685; 16 more
- Vps28: enables, IPI with TSG101 PMID:15728719
- E(spl)mgamma-HLH: enables, IPI with ac PMID:37061542; IPI with ac PMID:9371806
- Abi: enables, IPI with Abl PMID:10498863; IPI with Hem PMID:12900458; IPI with WASp PMID:12900458; IPI with Ptp61F PMID:17804420; 2 more
- Chc: enables, IPI with BicD PMID:20111007
- CalpB: enables, IPI with Pka-C1 PMID:19694808
- mip120: enables, IPI with HDAC1 PMID:15545624; IPI with HDAC1 (occurs in transcription repressor complex) PMID:15545624
- RtGEF: enables, IPI with Git PMID:14605208; IPI with Git PMID:38944040
- tgo: enables, IPI with sim PMID:30995488; IPI with sim PMID:38944040
- His3:CG33818: enables, IPI with asf1 PMID:10591219; IPI with UniProtKB:Q92831 PMID:16322561; IPI with UniProtKB:Q92831 PMID:16415179; IPI with Scm PMID:17932512; 3 more
- S6k: enables, IPI with Cdc37 PMID:15575970; IPI with Cdc37 PMID:22068330; IPI with Tak1 PMID:23532117
- cass: enables, IPI with Acn PMID:19387494
- Cbp20: enables, IPI with Ars2 PMID:19632183
- Rac1: enables, IPI with Pkn PMID:10323867; IPI with Pak PMID:10847683; IPI with Cyfip PMID:12818175; IPI with Pak PMID:14527437; 3 more
- aub: enables, IPI with tud PMID:19959991
- CG5541: enables, IPI with caps PMID:23827685
- vas: enables, IPI with gus PMID:12479811; IPI with faf PMID:14588248; IPI with gus PMID:16498413; IPI with piwi PMID:16949822; 7 more
- Su(var)3-9: enables, IPI with Su(var)205 PMID:14605208; IPI with UniProtKB:P02255 PMID:23559249; IPI with Su(var)205 PMID:23559249
- Trc8: enables, IPI with Vhl PMID:12032852; IPI with CSN5 PMID:12032852
- rt (rotated abdomen): enables, IPI with tw PMID:15271988; IPI with tw PMID:16219785
- CycT: enables, IPI with Cdk9 PMID:14605208; IPI with Cdk9 PMID:18200011; IPI with Cdk9 PMID:38944040
- dup: enables, IPI with Mcm10 PMID:12808023
- CG13506 (uncharacterized protein): enables, IPI with CG7702 PMID:23827685
- Bap111: enables, IPI with mor PMID:10809665; IPI with mor PMID:38944040
- Cdk1: enables, IPI with CycC PMID:15575970; IPI with CycE PMID:15575970; IPI with twe PMID:15575970; IPI with CycK PMID:15575970; 13 more
- Bruce: enables, IPI with klhl10 PMID:17880263
- Nprl2: enables, IPI with Nprl3 PMID:24786828
- HP6: enables, IPI with HP4 PMID:14605208; IPI with cav PMID:19190990; IPI with HP4 PMID:37061542; IPI with cav PMID:37061542
- tw: enables, IPI with rt PMID:15271988; IPI with rt PMID:16219785
- bsk: enables, IPI with Cka PMID:11865058; IPI with Tak1 PMID:36858008
- Atx2: enables, IPI with tyf PMID:23687048; IPI with tyf PMID:38944040
- mri: enables, IPI with CG4854 PMID:14605208; IPI with CG4854 PMID:38944040
- Rab7: enables, IPI with Plekhm1 PMID:28483915
- vig: enables, IPI with Fmr1, AGO2, Tudor-SN PMID:14508492
- Smn: enables, IPI with Gem3 PMID:14605208; IPI with Gem2 PMID:14605208; IPI with UniProtKB:Q16637 PMID:14715275; IPI with Rpp20 PMID:14715275; 3 more
- Lamtor2: enables, IPI with Lamtor3 PMID:14605208; IPI with Lamtor3 PMID:37061542
- sls: enables, IPI with Msp300 PMID:22927463
- Hr38: enables, IPI with usp PMID:22628309
- Taf4 (TBP-associated factor 4): enables, IPI with Taf1 PMID:16895980; IPI with pygo PMID:19116271; IPI with Taf1 PMID:19541607; IPI with UniProtKB:P03255 PMID:7565781; 1 more
- Zw10: enables, IPI with rod, Zwilch PMID:12686595
- brat: enables, IPI with nanos PMID:11274060; IPI with brat PMID:11274060; IPI with eIF4EHP PMID:17055983; IPI with AGO1 PMID:18528333
- hpo: enables, IPI with sav PMID:14605208; IPI with trc PMID:16906135; IPI with mats PMID:17347649; IPI with kibra PMID:20159598; 4 more
- tral: enables, IPI with papi PMID:21447556
- His3:CG33815: enables, IPI with asf1 PMID:10591219; IPI with UniProtKB:Q92831 PMID:16322561; IPI with UniProtKB:Q92831 PMID:16415179; IPI with Scm PMID:17932512; 3 more
- Ndc80: enables, IPI with Spc25 PMID:17333235
- Gorab: enables, IPI with Sas-6 PMID:29892014; IPI with Rab6 PMID:33704067; IPI with Sas-6 PMID:33704067

GO term: protein binding
Binding to a protein.
Identifier: GO:0005515
Synonyms: protein amino acid binding
Parent terms: is a binding
Child terms with annotated genes: SNARE binding (45); G-protein alpha-subunit binding (5); p53 binding (6); opsin binding (2); signaling receptor binding (213); calmodulin binding (34); lamin binding (3); beta-catenin binding (13); cytoskeletal protein binding (345); transcription factor binding (147); Wnt-protein binding (18); growth factor binding (6); enzyme binding (443); protein domain specific binding (72); cytokine binding (14); clathrin binding (13); cyclin binding (5); GTP-dependent protein binding (3); heat shock protein binding (44); translation initiation factor binding (25); G-protein beta-subunit binding (4); ubiquitin-like protein binding (37); GTPase activating protein binding (8); apolipoprotein binding (3); co-receptor binding (1); histone binding (57); identical protein binding (188); ATP-dependent protein binding (2); SMC family protein binding (1); proteoglycan binding (4); phosphatidylinositol 3-kinase binding (5); insulin binding (2); insulin receptor substrate binding (1); transmembrane transporter binding (5); S100 protein binding (1); alpha-catenin binding (2); dynein light chain binding (17); dynein heavy chain binding (22); dynein intermediate chain binding (34); SMAD binding (9); virion binding (2); protein dimerization activity (337); calcium-dependent protein binding (1); cell adhesion molecule binding (81); protein kinase A binding (11); protein-folding chaperone binding (49); phosphoprotein binding (17); misfolded protein binding (6); dynein light intermediate chain binding (20); translation elongation factor binding (2); proline-rich region binding (1); 14-3-3 protein binding (4); hedgehog family protein binding (4); scaffold protein binding (3); cullin family protein binding (18); SOCS family protein binding (1); modification-dependent protein binding (23); glycosylated region protein binding (1); extracellular matrix protein binding (2); splicing factor binding (1)
